Gene list: LEVOSIMENDAN
Species: Homo sapiens
Database: Harmonizome dataset DGIdb Drug Targets 2026
Link: https://dgidb.org/results?searchType=drug&searchTerms=LEVOSIMENDAN
Set type: drug
Association: protein-drug associations by data aggregation and curation
Measurement: association by data aggregation

Genes (7):
TNNC1 TNNT2 TNNI3 TNC PDE3B PDE3A KCNJ11
